Lipoxins and Resolvins in Inflammation Resolution
Homo sapiens, Enrichr library Elsevier Pathway Collection

Set type: genes taking part in a curated pathway
Resource: http://www.transgene.ru/disease-pathways/

Genes (24):
- ALOX12 (arachidonate 12-lipoxygenase, 12S type)
- ALOX5 (arachidonate 5-lipoxygenase)
- CCL5 (C-C motif chemokine ligand 5)
- CCR5 (C-C motif chemokine receptor 5)
- CMKLR1 (chemerin chemokine-like receptor 1)
- CX3CL1 (C-X3-C motif chemokine ligand 1)
- CX3CR1 (C-X3-C motif chemokine receptor 1)
- F2 (coagulation factor II, thrombin)
- FPR2 (formyl peptide receptor 2)
- GPR132 (G protein-coupled receptor 132)
- GPR32 (G protein-coupled receptor 32)
- HPGD (15-hydroxyprostaglandin dehydrogenase)
- IL13 (interleukin 13)
- IL4 (interleukin 4)
- ITLN1 (intelectin 1)
- LTA4H (leukotriene A4 hydrolase)
- LTB4R (leukotriene B4 receptor)
- LTF (lactotransferrin)
- P2RY2 (purinergic receptor P2Y2)
- PTGS2 (prostaglandin-endoperoxide synthase 2)
- SELE (selectin E)
- SELL (selectin L)
- TGFB1 (transforming growth factor beta 1)
- TNF (tumor necrosis factor)
